# Biogenesis of lysosomal organelles complex 3  (BLOC3S)

Organism: Homo sapiens
Source: HGNC gene groups

References: PMID:12663659.

Members (2):
- HPS4 (HPS4 biogenesis of lysosomal organelles complex 3 subunit 2)
- HPS1 (HPS1 biogenesis of lysosomal organelles complex 3 subunit 1)

Identifier: HGNC group 1039
